microRNA set: DDX18
Species: Homo sapiens
Database: miEAA, miRTarBase mature

microRNAs (6):
- hsa-miR-99a-5p
- hsa-let-7a-5p
- hsa-let-7b-5p
- hsa-let-7c-5p
- hsa-miR-128-3p
- hsa-miR-324-3p
